# RSK activation

Organism: Homo sapiens
Source: miEAA, miRPathDB Reactome mature

microRNAs (5):
- hsa-miR-550a-3p
- hsa-miR-320b
- hsa-miR-5010-3p
- hsa-miR-4261
- hsa-miR-9-3p
